Organism: Homo sapiens
Source: DSigDB
Evidence: text mining of abstracts

Genes named with it (117):
- RHO (rhodopsin): PMID 22044044, 20634778, 22824530, 24398098, 22717959, 21042558
- PARP2 (poly(ADP-ribose) polymerase 2): PMID 22160570, 24884420, 23580227, 25072850, 19813266, 19932626
- KRT10 (keratin 10): PMID 20719748, 20085748, 23496660, 22198508, 21486282
- RNY4 (RNA, Ro60-associated Y4): PMID 22848081, 24582948, 24036910, 21784060, 24361597
- PTK2B (protein tyrosine kinase 2 beta): PMID 20554919, 22493348, 22949589, 23452621, 20685402, 22791369
- IL6 (interleukin 6): PMID 23952576, 23951199, 20714813, 20714813, 20184800, 21657246
- CBX8 (chromobox 8): PMID 23417033, 20309614, 22788991, 20859991, 24641702, 22021684
- IRF6 (interferon regulatory factor 6): PMID 19410411, 24720857, 24491678, 21726914, 22387535, 24606736
- CASP3 (caspase 3): PMID 20634778, 20944417, 22931613, 23363563, 22160570, 23909732
- CDK1 (cyclin dependent kinase 1): PMID 20446899, 22969238, 23351311, 23686257, 24053672, 24053672
- GYPE (glycophorin E (MNS blood group)): PMID 23000043, 23000043, 23000043, 19446449, 22071170, 24700248
- MAP3K1 (mitogen-activated protein kinase kinase kinase 1): PMID 21784060, 24361597, 24606736, 24606736, 20507646
- CDH2 (cadherin 2): PMID 24049536, 22864686, 22098108, 21463919, 22884073, 23645249
- LDHA (lactate dehydrogenase A): PMID 20336028, 23960125, 21637922, 22922702, 23800022, 23333575
- DECR1 (2,4-dienoyl-CoA reductase 1): PMID 24525097, 21272192, 23002436, 22427664, 23085266, 21784060
- CSN2 (casein beta): PMID 24599106, 21147102, 21654164, 23305484, 23305484, 23645249
- TLR4 (toll like receptor 4): PMID 22890360, 22890360, 24205354, 24290604, 24290604, 24491678
- ABCC10 (ATP binding cassette subfamily C member 10): PMID 24077955, 22302997, 22833409, 20974851, 23095755, 21441077
- ABCA1 (ATP binding cassette subfamily A member 1): PMID 23228548, 23363563, 21273600, 21420483, 20554919, 22293631
- GPX1 (glutathione peroxidase 1): PMID 23877849, 22198288, 21729219, 21476211, 23333575, 22490611
- RNASEH2A (ribonuclease H2 subunit A): PMID 23614275, 23614275, 22222819, 23857583, 23829885, 23829885
- PRG4 (proteoglycan 4): PMID 21314363, 21314363, 22659465, 24793811, 24793811, 19962299
- GEN1 (GEN1 structure-specific endonuclease): PMID 23876384, 20951797, 21554883, 23820060, 23019147, 22443950
- CEACAM1 (CEA cell adhesion molecule 1): PMID 24183044, 22120966, 23013480, 22097339, 21487492, 23829885
- HEBP1 (heme binding protein 1): PMID 23295412, 24927148, 19897490, 23291378, 20362658, 22716961
- HERC2 (HECT and RLD domain containing E3 ubiquitin protein ligase 2): PMID 22717959, 22717959, 21899256, 23615963, 23615963, 21505982
- MID1 (midline 1): PMID 22097339, 21328465, 24267045, 22289672, 22951392, 23262262
- POTEF (POTE ankyrin domain family member F): PMID 21403855, 24290959, 24830850, 23414540, 23973682
- SLC25A20 (solute carrier family 25 member 20): PMID 24587060, 21689630, 24824341, 22079317, 19768812, 24334056
- ABCC3 (ATP binding cassette subfamily C member 3): PMID 24200780, 23278696, 22071170, 20118549, 25011215
- ESR1 (estrogen receptor 1): PMID 21800859, 23805827, 22753646, 22482773, 22629415, 22736253
- ESR2 (estrogen receptor 2): PMID 20645836, 21963730, 20689342, 20164315, 23594697, 24038102
- CASP8 (caspase 8): PMID 23006767, 23580227, 20832831, 19813266, 20714194, 22432688
- IRS4 (insulin receptor substrate 4): PMID 20541368, 23627466, 23763311, 23933164, 23933164, 21505982
- ERBB2 (erb-b2 receptor tyrosine kinase 2): PMID 21680703, 20980638, 20051871, 20051871, 24188694, 24456004
- AGT (angiotensinogen): PMID 21963429, 21713398, 20938214, 24036910, 22784310
- ABCC2 (ATP binding cassette subfamily C member 2): PMID 21689630, 22407408, 22407408, 23724859, 22359351, 22359351
- CD44 (CD44 molecule (IN blood group)): PMID 22484470, 24297371, 22219179, 21463919, 21503965
- FN1 (fibronectin 1): PMID 22699679, 24389192, 23305385, 22736941, 20176789, 24184124
- PRRT2 (proline rich transmembrane protein 2): PMID 23624149, 23255485, 23085266, 19931912, 20888665, 22683650
- BTF3P11 (basic transcription factor 3 pseudogene 11): PMID 21397481, 23984535, 22120966, 23951199, 20414641, 20714813
- ALB (albumin): PMID 23037172, 24388826, 24882550, 21807121, 21042558
- TNF (tumor necrosis factor): PMID 23995107, 23627839, 22494660, 20225658, 20225658, 21420483
- INS (insulin): PMID 23679226, 22863843, 20581723, 20850159, 20954809, 21637922
- CAV3 (caveolin 3): PMID 23629923, 22973022, 23008484, 23937769, 22689816, 20938214
- KISS1 (KiSS-1 metastasis suppressor): PMID 23550019, 20951797, 23351167, 24211603, 23744639
- RUNX2 (RUNX family transcription factor 2): PMID 20414641, 24817965, 22289672, 22407507, 22951392, 23262262
- ELF3 (E74 like ETS transcription factor 3): PMID 20354770, 22201883, 22293631, 23526666, 24390805, 22447287
- OPTN (optineurin): PMID 21695134, 22430842, 21056929, 23587398, 20822177, 21576242
- MAPK3 (mitogen-activated protein kinase 3): PMID 20828553, 21273600, 24719563, 20184800, 20184800, 21729219
- CBL (Cbl proto-oncogene): PMID 23871901, 22300604, 21382219, 20687969, 24760148, 22716961
- VCAM1 (vascular cell adhesion molecule 1): PMID 22066752, 20187999, 23587398, 23291378, 22125674
- ACP1 (acid phosphatase 1): PMID 21570948, 20568296, 21167123, 22476902, 20506308
- NFKB1 (nuclear factor kappa B subunit 1): PMID 20038829, 20225658, 20309614, 20798528, 19931912, 22284780
- ROCK1 (Rho associated coiled-coil containing protein kinase 1): PMID 24065056, 20426659, 21320636, 22387294, 21999580
- MPP2 (MAGUK p55 scaffold protein 2): PMID 20354770, 22201883, 22447287, 22447287, 20484465, 22969238
- MMP9 (matrix metallopeptidase 9): PMID 22884883, 20354770, 22884073, 21792602, 22798715, 24248634
- TP53 (tumor protein p53): PMID 20060418, 22960751, 20554748, 21965740, 20661829, 22736505
- CYCS (cytochrome c, somatic): PMID 19751829, 22507982, 23513474, 22490611, 21672594, 20219070
- EGFR (epidermal growth factor receptor): PMID 21058048, 21058048, 19665144, 19959278, 21603581, 21035484
- AURKB (aurora kinase B): PMID 22514634, 20151113, 22222819, 22711536, 24534498, 23300870
- GINS1 (GINS complex subunit 1): PMID 20397699, 21382219, 23645249, 21565896, 21792929
- LEP (leptin): PMID 22019577, 22230815, 23265465, 23178528, 20732799, 23678422
- TYRP1 (tyrosinase related protein 1): PMID 21721901, 24425189, 22476902, 22848081, 23019147, 23747549
- TNFSF11 (TNF superfamily member 11): PMID 23984535, 20414641, 21731677, 23764400, 24817965
- BCL2 (BCL2 apoptosis regulator): PMID 20060418, 22580499, 21963730, 22734418, 21078540, 20574927
- CYP2C8 (cytochrome P450 family 2 subfamily C member 8): PMID 23333575, 21205922, 21205922, 21738342, 21514383, 19364372
- EPHB2 (EPH receptor B2): PMID 21598307, 24573253, 24830850, 20184800, 21420483, 21419119
- BRCA1 (BRCA1 DNA repair associated): PMID 20651350, 21680703, 20574927, 23414320, 22339411, 22126297
- PTGS1 (prostaglandin-endoperoxide synthase 1): PMID 24525097, 21299081, 20706672, 20225218, 20225218, 22138372
- HMOX1 (heme oxygenase 1): PMID 22381746, 22381746, 24927148, 23291378, 20362658, 20362658
- PGR (progesterone receptor): PMID 20357267, 23410115, 21680703, 20661825, 23288143, 22811025
- SLC7A1 (solute carrier family 7 member 1): PMID 24315836, 24457025, 24073399, 21679688, 23430716, 21729219
- IGFBP1 (insulin like growth factor binding protein 1): PMID 23369600, 21855913, 22113864, 21663481, 22097339, 22177696
- PGP (phosphoglycolate phosphatase): PMID 20881210, 23800022, 22736505, 23580227, 24399305
- CDT1 (chromatin licensing and DNA replication factor 1): PMID 22767648, 21689630, 20582579, 23800022, 22177696, 21943317
- ATP8A2 (ATPase phospholipid transporting 8A2): PMID 22833409, 23784545, 24187524, 22476902, 20607322, 20553187
- EDN1 (endothelin 1): PMID 20854807, 23226943, 22387294, 22387294, 22901685
- DDR2 (discoidin domain receptor tyrosine kinase 2): PMID 21677603, 22946534, 21559447, 20535929, 22016647, 21403855
- MPO (myeloperoxidase): PMID 20357174, 23274713, 24384524, 24384524, 24383450
- ABCG2 (ATP binding cassette subfamily G member 2 (JR blood group)): PMID 22736306, 22767648, 20582579, 24573253, 23724859, 24200780
- NFKB2 (nuclear factor kappa B subunit 2): PMID 23951199, 20038829, 20225658, 21056584, 22188448, 23300870
- MMP2 (matrix metallopeptidase 2): PMID 21827449, 23621233, 23013480, 20553187, 20553187, 22884073
- CHUK (component of inhibitor of nuclear factor kappa B kinase complex): PMID 25072850, 23949608, 22387535, 22901685, 20507646
- SLC2A4 (solute carrier family 2 member 4): PMID 20954809, 23419687, 22117553, 23763311, 24225153
- PRDX2 (peroxiredoxin 2): PMID 22119543, 22740348, 22296272, 20607366, 21997119, 23769686
- CXCL12 (C-X-C motif chemokine ligand 12): PMID 20549624, 20549624, 23782904, 22549810, 22549810
- KRIT1 (KRIT1 ankyrin repeat containing): PMID 24473144, 21830125, 22740348, 22125674, 20938214, 19800889
- TAS2R62P (taste 2 receptor member 62, pseudogene): PMID 22038372, 22339411, 22126297, 20127002, 24644297, 22284780
- ROS1 (ROS proto-oncogene 1, receptor tyrosine kinase): PMID 24564102, 21167123, 22452992, 21234229, 21800425, 20426659
- PNPLA3 (patatin like domain 3, 1-acylglycerol-3-phosphate O-acyltransferase): PMID 23109410, 21712365, 20687969, 23899172, 20732799, 23824420
- EGF (epidermal growth factor): PMID 22317923, 22846663, 20097631, 20184800, 21639915, 21639915
- ACKR5 (atypical chemokine receptor 5): PMID 21419119, 22278942, 21712365, 22864686, 23587398, 23291378
- TAOK1 (TAO kinase 1): PMID 24480731, 21965740, 21704028, 23526666, 23452621, 22490611
- TNFRSF10B (TNF receptor superfamily member 10b): PMID 21637922, 23580227, 23431365, 23431365, 25072850
- IL10 (interleukin 10): PMID 21389602, 22278942, 24468067, 23242694, 22399524, 21945492
- IL4 (interleukin 4): PMID 24468067, 20599919, 22508471, 21736946, 21736946
- POLD4 (DNA polymerase delta 4, accessory subunit): PMID 24290959, 20056127, 21420483, 20798528, 20619354, 23305385
- NSG1 (neuronal vesicle trafficking associated 1): PMID 20211058, 20951797, 24884420, 22931124, 23342141, 20446899
- VEGFA (vascular endothelial growth factor A): PMID 21898109, 20590611, 24885283, 23426508, 20662964, 21830125
- ICAM1 (intercellular adhesion molecule 1): PMID 22066752, 23291378, 21807121, 22125674, 22016603
- ATP1B1 (ATPase Na+/K+ transporting subunit beta 1): PMID 22521270, 22476902, 24735762, 21247706, 21336027, 21336027
- PTEN (phosphatase and tensin homolog): PMID 24884420, 23189187, 20177775, 20673057, 23645249, 24532317
- AKR1B1 (aldo-keto reductase family 1 member B): PMID 21680703, 23363377, 21878517, 22993077, 24038102, 20859991
- BBS9 (Bardet-Biedl syndrome 9): PMID 20580512, 22815211, 22964950, 23939202, 22298760, 24342508
- CYGB (cytoglobin): PMID 21378053, 22736253, 24705463, 21792336, 22112954, 20453869
- ISYNA1 (inositol-3-phosphate synthase 1): PMID 22819564, 20706672, 19948157, 24476787, 20455021, 19931912
- TSC1 (TSC complex subunit 1): PMID 21610327, 20460704, 21293936, 22960751, 23414320, 23189187
- CCNB1 (cyclin B1): PMID 22580499, 23794041, 20726235, 20446899, 24379139
- NGF (nerve growth factor): PMID 22317923, 22033305, 23878590, 20832831, 21050844
- AHR (aryl hydrocarbon receptor): PMID 20057149, 23524099, 21505853, 22304296, 25011215
- APEX1 (apurinic/apyrimidinic endodeoxyribonuclease 1): PMID 24156246, 20309614, 24659138, 24659138, 23519932, 23519932
- EREG (epiregulin): PMID 22019577, 24519202, 21396927, 23036893, 22183799, 20689342
- CASP9 (caspase 9): PMID 20634778, 23356442, 21958026, 20219070, 23554959, 25072850
- MERTK (MER proto-oncogene, tyrosine kinase): PMID 21844907, 22521737, 22521737, 22521737, 22070687, 24379833
- PPARG (peroxisome proliferator activated receptor gamma): PMID 24170281, 24361872, 20211058, 20354770, 20689342, 21827449
- PCNA (proliferating cell nuclear antigen): PMID 20211058, 23288143, 20730632, 22705728, 22734418, 22278942

Compound: genistein
